Ovarian_Shedden05_120genes
Homo sapiens, GeneSigDB

Table 3. Top 15 up-regulated genes (fold increase)

Tissue: Ovarian
Study organism: Human
Platform: affy_HuGeneFL
Source paper: PMID 15788657, Table31

Genes (59):
- SST (somatostatin)
- PLTP (phospholipid transfer protein)
- IGHG3 (immunoglobulin heavy constant gamma 3 (G3m marker))
- PTMS (parathymosin)
- FABP4 (fatty acid binding protein 4)
- DLK1 (delta like non-canonical Notch ligand 1)
- S100A1 (S100 calcium binding protein A1)
- CRABP2 (cellular retinoic acid binding protein 2)
- MAL (mal, T cell differentiation protein (MAL blood group))
- CXCL8 (C-X-C motif chemokine ligand 8)
- SMARCD3 (SWI/SNF related BAF chromatin remodeling complex subunit D3)
- STC1 (stanniocalcin 1)
- PLA2G4A (phospholipase A2 group IVA)
- WT1 (WT1 transcription factor)
- PRSS1 (serine protease 1)
- PLS3 (plastin 3)
- MMP12 (matrix metallopeptidase 12)
- LY6E (lymphocyte antigen 6 family member E)
- ID3 (inhibitor of DNA binding 3)
- TFF3 (trefoil factor 3)
- KLK6 (kallikrein related peptidase 6)
- RGS2 (regulator of G protein signaling 2)
- HOXB5 (homeobox B5)
- KRT5 (keratin 5)
- IGKC (immunoglobulin kappa constant)
- S100P (S100 calcium binding protein P)
- GAS6 (growth arrest specific 6)
- LTF (lactotransferrin)
- SFN (stratifin)
- HGD (homogentisate 1,2-dioxygenase)
- TNNT1 (troponin T1, slow skeletal type)
- SERPINA3 (serpin family A member 3)
- CKB (creatine kinase B)
- IGF2 (insulin like growth factor 2)
- PIK3R1 (phosphoinositide-3-kinase regulatory subunit 1)
- STAR (steroidogenic acute regulatory protein)
- PCP4 (Purkinje cell protein 4)
- IGFBP2 (insulin like growth factor binding protein 2)
- DPYSL3 (dihydropyrimidinase like 3)
- LAMB1 (laminin subunit beta 1)
- APOA1 (apolipoprotein A1)
- ESR1 (estrogen receptor 1)
- PTGS1 (prostaglandin-endoperoxide synthase 1)
- APOE (apolipoprotein E)
- LHX1 (LIM homeobox 1)
- HBA2 (hemoglobin subunit alpha 2)
- CST4 (cystatin S)
- MSLN (mesothelin)
- MT1G (metallothionein 1G)
- KLK7 (kallikrein related peptidase 7)
- GPNMB (glycoprotein nmb)
- UQCRH (ubiquinol-cytochrome c reductase hinge protein)
- C7 (complement C7)
- NPR1 (natriuretic peptide receptor 1)
- PRKCI (protein kinase C iota)
- FOLR1 (folate receptor alpha)
- MMP7 (matrix metallopeptidase 7)
- MSX1 (msh homeobox 1)
- PFKM (phosphofructokinase, muscle)
